Kinase: MARK1 (microtubule affinity regulating kinase 1)
Species: Homo sapiens
Database: KEA3, STRING library
Content: functional partners from STRING

Associated proteins (417):
A1BG-AS1 AAK1 ABO ADGRA2 ADO AFDN AFF2 AGBL2 ALDH18A1 ALDH1B1 ALDH2 ANK2 ANKIB1 ANKRD17 ANLN APBA2 APMAP APOE APP ARFGEF2 ARHGEF2 ARHGEF7 ASCC1 ASTN1 ATIC
ATP6V0C AUTS2 AVP B3GNT8 BANP BCAN BCAR1 BCL7A BMP2K BMX BRD3 BRSK1 BRSK2 BTBD7 BTG3 BTG4 BTRC BUB1B C1orf115 C1orf21 C1QL2 C2CD4C C5orf15 CAB39 CACNA2D1
CAP2 CASP3 CCDC102B CCDC63 CCDC85A CCKBR CDC37 CDC42 CDCA7L CDH19 CDK5R1 CDK5R2 CDK5RAP1 CDKL2 CELSR2 CEND1 CERT1 CHM CIP2A CKAP5 CLASP1 CLASP2 CLCN2 CLIP2 CLK2
CLK4 CLUH CNTN4 CNTN6 CNTNAP3 CPE CRB1 CRB2 CRHR1 CRTC1 CRTC2 CRTC3 CSDC2 CTNNB1 CUL1 CUX2 CXXC4 DACT2 DACT3 DAP DCLK1 DCX DDR1 DDX53 DDX6
DIPK1A DIRC3 DISP3 DIXDC1 DLG1 DLG2 DLG3 DLG4 DLG5 DMD DNAH8 DNAJC10 DNER DRD4 DSCAML1 DTNBP1 DUSP13B DYRK1B ELFN2 EML1 EML2 EML5 EMSY ENAH EPHA7
EPHA8 ESYT3 F2R FAT1 FAT3 FBLN2 FBXO34 FBXW11 FN3K FOSB FOSL2 FRMD1 FRMD6 FSD1 FSTL4 GABRB2 GABRB3 GAK GRIK4 GSE1 GSK3B GSTA1 H1-2 HAP1 HDAC7
HDAC9 HECTD4 HIC2 HLA-DMA HOOK2 HRAS HSF1 HSPA4 HSPBAP1 HUNK HUS1B IMPA1 INPP5E INTS10 IPMK IPO11 IQCK ITGB3 ITIH3 JAG1 JAG2 JPH3 KANSL1 KATNAL1 KCNU1
KCTD5 KIF21A KIF5C KLC2 KLHL10 KRAS KSR1 LATS1 LATS2 LEMD3 LETMD1 LGI2 LLGL2 LPGAT1 LRFN2 LRP8 LRRK2 LRRTM2 LYZL4 MACF1 MAD1L1 MAD2L1 MAGI1 MAP1B MAP1S
MAP2 MAP2K1 MAP2K2 MAP2K3 MAP2K6 MAP3K9 MAP4 MAP6 MAP7 MAP9 MAPK1 MAPK4 MAPK8IP1 MAPRE3 MAPT MARCHF4 MARCKS MARK2 MBOAT2 MEIOC MELK MIB1 MIB2 MICAL2 MID1
MKKS MLF1 MPDZ MPP2 MPP3 MPPED2 MST1 MTFR1 MYH10 NALCN NEK11 NFE2L1 NKAIN2 NKX3-1 NOL4L NOTCH1 NOTCH2 NOTCH2NLA NOTCH3 NOTUM NPEPPS NR1I2 NRBP2 NUAK1 NUAK2
PAK5 PALS1 PARD3 PARD3B PARD6A PARD6B PARD6G PARK7 PASK PCDHAC2 PCLO PDE10A PDGFRB PDHX PDLIM4 PECR PEX19 PFN2 PHACTR2 PJA2 PKP2 PLA2G2F PLEK PLXNB2 PPL
PPP1R12B PPP1R18 PPP1R9A PPP4R3B PRICKLE1 PRKAA1 PRKAA2 PRKCI PRSS21 PTK2 PTPRU PTPRZ1 PUSL1 RAB3C RALGAPA1 RALGAPA2 RAPGEF6 RASL11B RBFOX2 RELN RHOA RMND5A RNF157 ROCK1 RPL7A
RPS27A RTN1 S100A8 SAV1 SCRIB SCRN1 SDHAF3 SEC61A1 SEC61A2 SERPINA4 SF3B5 SFN SHC1 SIK2 SIK3 SIPA1L1 SKA1 SLC12A7 SLC12A8 SLC25A12 SLC26A5 SLC36A2 SLC9A6 SLC9A7 SLC9A8
SLITRK3 SNAP91 SNCA SNRK SNX18 SNX30 SNX4 SNX9 SPART SPINDOC SRCIN1 SRL SRPK2 STH STK11 STK3 STK4 STRADA STUB1 SZRD1 TAF1A TAOK1 TAOK2 TAOK3 TBC1D16
TBC1D2B TBCC TCL1B TEAD1 TEAD2 TEAD3 TEAD4 TEX2 TGIF1 TJP1 TOP2A TOP3B TP73 TRAK1 TRAK2 TRAM2 TRIL TRIM2 TRIM8 TSSK4 TTBK1 TTLL12 TUBA4A UNC79 UNG
USP16 USP21 USP24 USP34 USP47 USP9X VANGL2 VLDLR VRK1 VSIG2 WDR64 WDTC1 WNT3 WWC1 YAP1 YWHAB YWHAE YWHAG YWHAH YWHAQ YWHAZ ZBTB21 ZBTB24 ZBTB26 ZBTB39
ZC3H14 ZC3H3 ZFP14 ZFP28 ZFTA ZNF177 ZNF264 ZNF296 ZNF423 ZNF432 ZNF490 ZNF500 ZNF559 ZNF594 ZNF606 ZNF791 ZNF862
